Cell type: Schwann cell, Aorta
Species: Mus musculus
Database: CellMarker 2.0
Cell Ontology: CL:0002573
Papers: Aortic heterogeneity across segments and under high fat/salt/glucose conditions at the single-cell level. National science review 2020 (PMID 34692110) | Single-cell analysis of salt-induced hypertensive mouse aortae reveals cellular heterogeneity and state changes. Experimental & molecular medicine 2021 (PMID 34862465)
Tissue: Aorta
Condition: normal

Marker genes (5):
- Art3 (ADP-ribosyltransferase 3): experiment (PMID 34862465)
- Gfra3 (glial cell line derived neurotrophic factor family receptor alpha 3): experiment (PMID 34862465)
- Nppc (natriuretic peptide type C): reported as CNP; experiment (PMID 34692110)
- Plp1 (proteolipid protein (myelin) 1): experiment (PMID 34692110)
- Sostdc1 (sclerostin domain containing 1): experiment (PMID 34862465)
